GO term: developmental growth
Species: Canis lupus familiaris
Database: Gene Ontology annotations
Description: The increase in size or mass of an entire organism, a part of an organism or a cell, where the increase in size or mass has the specific outcome of the progression of the organism over time from one condition to another.
Identifier: GO:0048589
Parent terms: is a growth; part of developmental process
Child terms with annotated genes: preantral ovarian follicle growth (1); antral ovarian follicle growth (2); blastocyst growth (1); multicellular organism growth (6); organ growth (21); tissue regeneration (23); developmental cell growth (34); skeletal muscle tissue growth (2); synaptic assembly at neuromuscular junction (3); cardiac muscle tissue growth (5); developmental growth involved in morphogenesis (40)
Aspect: biological process
Evidence codes: IEA electronic annotation

Genes annotated directly: involved in, IEA (5):
BIN3, DMBX1, KDF1, NIPBL, STRA6

Further genes annotated to more specific terms (89):
SELENON, AKIRIN1, LLPH, SLIT2, C9orf72, SEMA5B, HDGFL2, EVC, KIF26B, TMEM108, EFHC2, MSTN, SSNA1, PTGFRN, ULK2, LEPR, COBL, APOA5, MYOD1, S1PR1, NINJ1, DDR2, KMT2D, FGF10, MYMX,
SNX32, SEMA5A, ERBB4, LHX1, DAG1, A0A8I3Q4R3, BDNF, DIPK2A, CDKL3, EP300, APOD, GATA4, NRN1L, TMEM182, NOTCH1, PSAP, PLEC, PRICKLE1, ATF2, BMP10, ALCAM, CER1, TGFB2, A0A8I3PMX5, LEP,
NPR2, ZNF830, FLRT1, SH3GL2, YAP1, FZD9, CD9, GHRH, CHRND, STC1, GAP43, NRN1, SEMA3F, FLRT3, DCAF13, CFLAR, CTNNB1, ZPR1, VPS54, SLIT3, SOX9, EDN1, SLIT1, CLDN18, ULK1,
FGF1, WASF1, LRP4, MESP1, SPAG6, EDNRA, PLXNA3, NRP2, OSTN, NPPC, NINJ2, ANXA1, RASAL2, MUSTN1
